Organism: Mus musculus (genes given as human orthologs)
Source: Harmonizome dataset MPO Gene-Phenotype Associations
Set type: phenotype
Association: gene-phenotype associations from phenotyping studies of knockout mice
Measurement: association by various assays depending on phenotype

Genes (45):
- MAP3K14 (mitogen-activated protein kinase kinase kinase 14)
- THRA (thyroid hormone receptor alpha)
- CLDN15 (claudin 15)
- YIPF6 (Yip1 domain family member 6)
- MMP9 (matrix metallopeptidase 9)
- IL2 (interleukin 2)
- MUC2 (mucin 2, oligomeric mucus/gel-forming)
- IL5 (interleukin 5)
- LAMA5 (laminin subunit alpha 5)
- CYBA (cytochrome b-245 alpha chain)
- IL9 (interleukin 9)
- CBFA2T2 (CBFA2/RUNX1 partner transcriptional co-repressor 2)
- PGLYRP1 (peptidoglycan recognition protein 1)
- E2F4 (E2F transcription factor 4)
- PGLYRP3 (peptidoglycan recognition protein 3)
- NFIL3 (nuclear factor, interleukin 3 regulated)
- IGF2BP1 (insulin like growth factor 2 mRNA binding protein 1)
- ELF3 (E74 like ETS transcription factor 3)
- SEC23B (SEC23 homolog B, COPII component)
- KLF4 (KLF transcription factor 4)
- PGLYRP2 (peptidoglycan recognition protein 2)
- SLC9A8 (solute carrier family 9 member A8)
- CFTR (CF transmembrane conductance regulator)
- AGR2 (anterior gradient 2, protein disulphide isomerase family member)
- NHERF1 (NHERF family PDZ scaffold protein 1)
- IL13 (interleukin 13)
- IL17RE (interleukin 17 receptor E)
- PGLYRP4 (peptidoglycan recognition protein 4)
- LTBP4 (latent transforming growth factor beta binding protein 4)
- NCF1 (neutrophil cytosolic factor 1)
- IL4 (interleukin 4)
- TLR4 (toll like receptor 4)
- TCF7L2 (transcription factor 7 like 2)
- IL25 (interleukin 25)
- MAP1LC3B (microtubule associated protein 1 light chain 3 beta)
- APC (APC regulator of Wnt signaling pathway)
- SPDEF (SAM pointed domain containing ETS transcription factor)
- MYC (MYC proto-oncogene, bHLH transcription factor)
- FOXL1 (forkhead box L1)
- SAV1 (salvador family WW domain containing protein 1)
- LEP (leptin)
- GIMAP1-GIMAP5 (GIMAP1-GIMAP5 readthrough)
- INPP5D (inositol polyphosphate-5-phosphatase D)
- MUC5AC (mucin 5AC, oligomeric mucus/gel-forming)
- CTNNB1 (catenin beta 1)

Gene list: abnormal intestinal goblet cell morphology
any structural anomaly of a goblet cell that is part of the epithelium of intestinal villus (Mammalian Phenotype Ontology, MP_0003449)
Link: http://www.informatics.jax.org/searches/Phat.cgi?id=MP:0003449
